# GOMF_CYSTEINE_TYPE_ENDOPEPTIDASE_ACTIVATOR_ACTIVITY

Organism: Mus musculus
Source: MSigDB 2026.2.Mm, GO molecular function

cysteine-type endopeptidase activator activity

Members (9):
Nlrp1a, Bad, Hspd1, Nlrp3, Nlrp1b, Men1, Pycard, Aim2, Timm50

Exact source: GO:0140608
